# RNA phosphodiester bond hydrolysis, endonucleolytic (GO:0090502)

Organism: Homo sapiens
Source: miEAA, GO Annotations indirect mature

microRNAs (355):
hsa-let-7a-5p hsa-let-7b-5p hsa-let-7c-5p hsa-let-7d-5p hsa-miR-101-3p hsa-miR-103a-3p hsa-miR-106a-3p hsa-miR-106a-5p hsa-miR-106b-5p hsa-miR-107 hsa-miR-1183 hsa-miR-1184 hsa-miR-1197 hsa-miR-1224-3p hsa-miR-1227-3p hsa-miR-1228-3p hsa-miR-125b-2-3p hsa-miR-1260a hsa-miR-1260b hsa-miR-1263 hsa-miR-1273h-5p hsa-miR-1279 hsa-miR-1286 hsa-miR-1288-5p hsa-miR-1290
hsa-miR-1291 hsa-miR-1295b-5p hsa-miR-1302 hsa-miR-1305 hsa-miR-130a-3p hsa-miR-130b-3p hsa-miR-1323 hsa-miR-1343-3p hsa-miR-136-3p hsa-miR-142-5p hsa-miR-1468-3p hsa-miR-148a-3p hsa-miR-148b-3p hsa-miR-149-3p hsa-miR-149-5p hsa-miR-152-3p hsa-miR-154-5p hsa-miR-15a-5p hsa-miR-15b-3p hsa-miR-15b-5p hsa-miR-16-5p hsa-miR-17-5p hsa-miR-183-5p hsa-miR-185-5p hsa-miR-186-5p
hsa-miR-18a-5p hsa-miR-1909-5p hsa-miR-190a-3p hsa-miR-1912-3p hsa-miR-192-5p hsa-miR-193a-3p hsa-miR-193b-3p hsa-miR-194-5p hsa-miR-195-5p hsa-miR-19a-3p hsa-miR-19b-3p hsa-miR-200a-3p hsa-miR-200c-5p hsa-miR-202-3p hsa-miR-20a-5p hsa-miR-20b-5p hsa-miR-21-5p hsa-miR-215-5p hsa-miR-218-5p hsa-miR-221-3p hsa-miR-222-3p hsa-miR-24-3p hsa-miR-2681-3p hsa-miR-26b-5p hsa-miR-296-3p
hsa-miR-29a-3p hsa-miR-29c-3p hsa-miR-301a-3p hsa-miR-301b-3p hsa-miR-302a-3p hsa-miR-302b-3p hsa-miR-302c-3p hsa-miR-302d-3p hsa-miR-302e hsa-miR-30b-3p hsa-miR-30c-1-3p hsa-miR-30c-2-3p hsa-miR-30c-5p hsa-miR-31-3p hsa-miR-31-5p hsa-miR-3117-5p hsa-miR-3122 hsa-miR-3123 hsa-miR-3125 hsa-miR-3194-5p hsa-miR-320a-3p hsa-miR-323b-3p hsa-miR-324-5p hsa-miR-328-3p hsa-miR-329-3p
hsa-miR-331-3p hsa-miR-335-5p hsa-miR-33a-5p hsa-miR-33b-3p hsa-miR-340-5p hsa-miR-342-3p hsa-miR-34a-5p hsa-miR-3606-3p hsa-miR-3609 hsa-miR-361-5p hsa-miR-3611 hsa-miR-3613-3p hsa-miR-3614-3p hsa-miR-362-3p hsa-miR-3622a-3p hsa-miR-3622b-3p hsa-miR-363-5p hsa-miR-3666 hsa-miR-3667-3p hsa-miR-3689a-3p hsa-miR-3689b-3p hsa-miR-3689c hsa-miR-3689d hsa-miR-3690 hsa-miR-371a-3p
hsa-miR-371b-3p hsa-miR-371b-5p hsa-miR-372-3p hsa-miR-373-3p hsa-miR-373-5p hsa-miR-374a-5p hsa-miR-376a-5p hsa-miR-377-5p hsa-miR-382-3p hsa-miR-382-5p hsa-miR-383-3p hsa-miR-3913-5p hsa-miR-3916 hsa-miR-3922-5p hsa-miR-3928-3p hsa-miR-3934-5p hsa-miR-425-5p hsa-miR-4252 hsa-miR-4254 hsa-miR-4266 hsa-miR-4282 hsa-miR-4284 hsa-miR-4287 hsa-miR-4290 hsa-miR-4292
hsa-miR-4295 hsa-miR-4298 hsa-miR-4299 hsa-miR-4306 hsa-miR-4326 hsa-miR-4330 hsa-miR-4436a hsa-miR-4447 hsa-miR-4456 hsa-miR-4457 hsa-miR-4472 hsa-miR-4480 hsa-miR-4490 hsa-miR-4493 hsa-miR-450a-1-3p hsa-miR-4510 hsa-miR-4517 hsa-miR-452-3p hsa-miR-454-3p hsa-miR-4635 hsa-miR-4644 hsa-miR-4651 hsa-miR-4671-3p hsa-miR-4676-5p hsa-miR-4685-3p
hsa-miR-4693-3p hsa-miR-4695-5p hsa-miR-4704-5p hsa-miR-4705 hsa-miR-4719 hsa-miR-4722-3p hsa-miR-4726-3p hsa-miR-4728-5p hsa-miR-4742-3p hsa-miR-4753-5p hsa-miR-4769-3p hsa-miR-4774-5p hsa-miR-4779 hsa-miR-4786-3p hsa-miR-4793-3p hsa-miR-4796-3p hsa-miR-484 hsa-miR-497-5p hsa-miR-498-5p hsa-miR-5000-3p hsa-miR-5008-3p hsa-miR-500b-3p hsa-miR-501-3p hsa-miR-5011-5p hsa-miR-502-3p
hsa-miR-505-3p hsa-miR-508-5p hsa-miR-5088-3p hsa-miR-5100 hsa-miR-511-3p hsa-miR-513a-3p hsa-miR-513b-5p hsa-miR-513c-3p hsa-miR-515-3p hsa-miR-5189-3p hsa-miR-518a-3p hsa-miR-518b hsa-miR-518c-3p hsa-miR-518d-3p hsa-miR-518f-3p hsa-miR-5196-3p hsa-miR-519a-3p hsa-miR-519b-3p hsa-miR-519c-3p hsa-miR-519d-3p hsa-miR-519e-3p hsa-miR-520a-3p hsa-miR-520b-3p hsa-miR-520c-3p hsa-miR-520d-3p
hsa-miR-520e-3p hsa-miR-520f-3p hsa-miR-526b-3p hsa-miR-526b-5p hsa-miR-532-3p hsa-miR-541-3p hsa-miR-548aa hsa-miR-548ah-5p hsa-miR-548aj-5p hsa-miR-548ap-3p hsa-miR-548aw hsa-miR-548az-5p hsa-miR-548f-5p hsa-miR-548g-5p hsa-miR-548o-3p hsa-miR-548q hsa-miR-548t-3p hsa-miR-548t-5p hsa-miR-548x-5p hsa-miR-550a-3p hsa-miR-551b-5p hsa-miR-5585-3p hsa-miR-5590-3p hsa-miR-5590-5p hsa-miR-5701
hsa-miR-575 hsa-miR-576-5p hsa-miR-580-5p hsa-miR-581 hsa-miR-582-5p hsa-miR-586 hsa-miR-605-3p hsa-miR-607 hsa-miR-6077 hsa-miR-608 hsa-miR-6080 hsa-miR-6083 hsa-miR-6089 hsa-miR-6126 hsa-miR-6127 hsa-miR-6129 hsa-miR-6130 hsa-miR-6133 hsa-miR-615-3p hsa-miR-616-5p hsa-miR-6505-5p hsa-miR-651-5p hsa-miR-6512-3p hsa-miR-6513-5p hsa-miR-6516-3p
hsa-miR-652-5p hsa-miR-654-3p hsa-miR-654-5p hsa-miR-663b hsa-miR-670-3p hsa-miR-6720-5p hsa-miR-6721-5p hsa-miR-6727-3p hsa-miR-6731-5p hsa-miR-6737-3p hsa-miR-6745 hsa-miR-6747-3p hsa-miR-6749-3p hsa-miR-6751-5p hsa-miR-6752-5p hsa-miR-6756-5p hsa-miR-6758-5p hsa-miR-6759-5p hsa-miR-6760-5p hsa-miR-6766-5p hsa-miR-6771-3p hsa-miR-6773-3p hsa-miR-6775-3p hsa-miR-6779-5p hsa-miR-6780a-5p
hsa-miR-6783-3p hsa-miR-6785-5p hsa-miR-6788-5p hsa-miR-6791-5p hsa-miR-6799-5p hsa-miR-6800-5p hsa-miR-6803-5p hsa-miR-6811-3p hsa-miR-6815-5p hsa-miR-6818-5p hsa-miR-6822-3p hsa-miR-6835-5p hsa-miR-6842-5p hsa-miR-6849-3p hsa-miR-6851-3p hsa-miR-6851-5p hsa-miR-6856-5p hsa-miR-6858-3p hsa-miR-6859-5p hsa-miR-6865-3p hsa-miR-6865-5p hsa-miR-6867-5p hsa-miR-6868-5p hsa-miR-6873-5p hsa-miR-6883-5p
hsa-miR-6889-3p hsa-miR-6890-3p hsa-miR-7106-5p hsa-miR-7110-5p hsa-miR-7157-3p hsa-miR-760 hsa-miR-766-3p hsa-miR-767-5p hsa-miR-7703 hsa-miR-7977 hsa-miR-7978 hsa-miR-8057 hsa-miR-8065 hsa-miR-8069 hsa-miR-8076 hsa-miR-8085 hsa-miR-8485 hsa-miR-874-5p hsa-miR-877-3p hsa-miR-877-5p hsa-miR-887-5p hsa-miR-889-3p hsa-miR-892b hsa-miR-9-5p hsa-miR-92a-2-5p
hsa-miR-92a-3p hsa-miR-93-5p hsa-miR-936 hsa-miR-96-3p hsa-miR-98-5p
